Malacothrix typica: curated Gene Ontology annotations
Source: UniProt-GOA
Evidence codes: ISS sequence or structural similarity

cytochrome-c oxidase activity (molecular function, GO:0004129)
- MT-CO2 (Cytochrome c oxidase subunit 2): enables, ISS; contributes to, ISS

mitochondrial inner membrane (cellular component, GO:0005743)
- MT-CO2: located in, ISS

respiratory chain complex IV (cellular component, GO:0045277)
- MT-CO2: part of, ISS
